Organism: Gallus gallus
Source: Gene Ontology annotations
Aspect: molecular function
Evidence codes: IEA electronic annotation

Genes annotated directly (3):
- METAP1: enables, IEA
- METAP1D: enables, IEA
- METAP2: enables, IEA

GO term: initiator methionyl aminopeptidase activity
Catalysis of the release of N-terminal initiator methionine from peptides.
Identifier: GO:0004239
Parent terms: is a aminopeptidase activity
